Organism: Candida parapsilosis CDC317
Source: Gene Ontology annotations
Aspect: biological process
Evidence codes: IEA electronic annotation

Genes annotated directly (1):
- CDC28 (cyclin-dependent serine/threonine-protein kinase): acts upstream of or within, IEA

GO term: response to mitotic G2 DNA damage checkpoint signaling
A process that occurs in response to signals generated as a result of mitotic G2/M transition DNA damage checkpoint signaling.
Identifier: GO:0072435
Synonyms: mitotic G2/M transition DNA damage checkpoint effector process; response to mitotic G2/M transition DNA damage checkpoint signaling; response to signal involved in mitotic G2/M transition DNA damage checkpoint
Parent terms: is a response to mitotic cell cycle checkpoint signaling; is a response to G2 DNA damage checkpoint signaling
